Organism: Rattus norvegicus
Source: miEAA, GO Annotations indirect mature

microRNAs (64):
- rno-let-7a-5p
- rno-miR-1-3p
- rno-miR-103-3p
- rno-miR-106b-5p
- rno-miR-107-3p
- rno-miR-124-3p
- rno-miR-125a-5p
- rno-miR-132-3p
- rno-miR-133a-3p
- rno-miR-133b-5p
- rno-miR-139-5p
- rno-miR-140-3p
- rno-miR-144-3p
- rno-miR-145-5p
- rno-miR-146a-5p
- rno-miR-150-5p
- rno-miR-15b-5p
- rno-miR-16-5p
- rno-miR-17-5p
- rno-miR-181a-5p
- rno-miR-181d-3p
- rno-miR-182
- rno-miR-18a-5p
- rno-miR-199a-5p
- rno-miR-19b-3p
- rno-miR-200a-3p
- rno-miR-206-3p
- rno-miR-21-5p
- rno-miR-212-3p
- rno-miR-214-3p
- rno-miR-221-3p
- rno-miR-221-5p
- rno-miR-222-3p
- rno-miR-223-3p
- rno-miR-23a-3p
- rno-miR-24-3p
- rno-miR-26b-5p
- rno-miR-27a-3p
- rno-miR-27b-3p
- rno-miR-290
- rno-miR-298-5p
- rno-miR-29a-3p
- rno-miR-29b-3p
- rno-miR-29c-3p
- rno-miR-30a-5p
- rno-miR-30e-5p
- rno-miR-320-3p
- rno-miR-322-5p
- rno-miR-335
- rno-miR-338-3p
- rno-miR-342-3p
- rno-miR-344b-1-3p
- rno-miR-34a-3p
- rno-miR-34a-5p
- rno-miR-375-3p
- rno-miR-378a-3p
- rno-miR-433-3p
- rno-miR-497-5p
- rno-miR-499-5p
- rno-miR-500-3p
- rno-miR-664-3p
- rno-miR-676
- rno-miR-98-5p
- rno-miR-9a-5p

microRNA set: protein-containing complex binding (GO:0044877)
